Casein kinase II alpha (CSNK2A1)
Therapeutic Target Database, clinical trial target

Gene: CSNK2A1
Synonyms: Protein kinase CK2; Casein kinase II subunit alpha; CK2A1; CK II alpha; CK II
Class: Kinase
EC number: EC 2.7.11.1
Function: Regulates numerous cellular processes, such as cell cycle progression, apoptosis and transcription, as well as viral infection. May act as a regulatory node which integrates and coordinates numerous signals leading to an appropriate cellular response. During mitosis, functions as a component of the p53/TP53-dependent spindle assembly checkpoint (SAC) that maintains cyclin-B-CDK1 activity and G2 arrest in response to spindle damage. Also required for p53/TP53-mediated apoptosis, phosphorylating 'Ser-392' of p53/TP53 following UV irradiation. Can also negatively regulate apoptosis. Phosphorylates the caspases CASP9 and CASP2 and the apoptotic regulator NOL3. Phosphorylation protects CASP9 from cleavage and activation by CASP8, and inhibits the dimerization of CASP2 and activation of CASP8. Regulates transcription by direct phosphorylation of RNA polymerases I, II, III and IV. Also phosphorylates and regulates numerous transcription factors including NF-kappa-B, STAT1, CREB1, IRF1, IRF2, ATF1, SRF, MAX, JUN, FOS, MYC and MYB. Phosphorylates Hsp90 and its co-chaperones FKBP4 and CDC37, which is essential for chaperone function. Regulates Wnt signaling by phosphorylating CTNNB1 and the transcription factor LEF1. Acts as an ectokinase that phosphorylates several extracellular proteins. During viral infection, phosphorylates various proteins involved in the viral life cycles of EBV, HSV, HBV, HCV, HIV, CMV and HPV. Phosphorylates PML at 'Ser-565' and primes it for ubiquitin-mediated degradation. Plays an important role in the circadian clock function by phosphorylating ARNTL/BMAL1 at 'Ser-90' which is pivotal for its interaction with CLOCK and which controls CLOCK nuclear entry. Phosphorylates CCAR2 at 'Thr-454' in gastric carcinoma tissue. Catalytic subunit of a constitutively active serine/threonine-protein kinase complex that phosphorylates a large number of substrates containing acidic residues C-terminal to the phosphorylated serine or threonine.

Drugs by highest clinical status
Phase 2: CX-4945 (inhibitor)
Terminated: EMODIN (inhibitor); BALANOL (inhibitor)
Investigative: 5,6-dichloro-1-beta-D-ribofuranosylbenzimidazole (inhibitor); CX-7000 (inhibitor); CGP-029482 (inhibitor); 4,5,6,7-tetrabromo-1H-benzimidazole (inhibitor); CX-5011 (inhibitor); 7,8-dichloroquinoline-4-one-3-carboxylic acid (inhibitor); 5,6,8-trichloroquinoline-4-one-3-carboxylic acid (inhibitor); PMID22115617C2c (inhibitor); AdoC(Dpr)2AlaArg6 (inhibitor); PMID24900749C1a (inhibitor); APIGENIN (inhibitor); ELLAGIC ACID (inhibitor); 4,5,6,7-tetrabromo-1H-benzo[d][1,2,3]triazole (inhibitor); 4-[(3,5-diamino-1H-pyrazol-4-yl)diazenyl]phenol (inhibitor)
